Disease: Mucopolysaccharidosis-Plus Syndrome
Species: Homo sapiens
Database: Rat Genome Database disease ontology annotations
Description: An autosomal recessive inborn error of metabolism resulting in a multisystem disorder with features of the mucopolysaccharidosis lysosomal storage diseases. Patients present in infancy or early childhood with respiratory difficulties, cardiac problems, anemia, dysostosis multiplex, renal involvement, coarse facies, and delayed psychomotor development. (OMIM)
Identifier: DOID:9006933
Synonyms: MPSPS; VPS33A-RELATED CONDITION
Parent terms: is a mucopolysaccharidosis; is a syndrome; is a Multiple Abnormalities
Evidence codes: IAGP association of genotype and phenotype

Genes annotated directly (1):
- VPS33A (VPS33A core subunit of CORVET and HOPS complexes): IAGP from OMIM; IAGP from ClinVar PMID:25741868; IAGP from ClinVar PMID:28492532
